# thymoma

Organism: Rattus norvegicus
Source: Alliance of Genome Resources disease annotations
Evidence codes: IEA electronic annotation

A thymus cancer that derives from epithelial cells located in the thymus. The tumor cells in a thymoma look similar to the normal cells of the thymus, grow slowly, and rarely spread beyond the thymus.

Associated genes (2):
- Aqp4 (aquaporin 4): marker via orthology, IEA based on AQP4 (Hsa)
- Dnmt3b (DNA methyltransferase 3 beta): implicated via orthology, IEA based on DNMT3B (Hsa)

Identifier: DOID:3275
Synonyms: thymomas
Parent terms: is a thymus cancer; is a Complex and Mixed Neoplasms
